Organism: Rattus norvegicus
Source: Rat Genome Database disease ontology annotations
Evidence codes: ISO sequence orthology

Genes annotated directly (1):
- Pax3 (paired box 3): ISO from OMIM; ISO from CTD PMID:18553554; ISO from ClinVar PMID:20199465

Disease: craniofacial-deafness-hand syndrome
A syndrome characterized by a flat facial profile, hypertelorism, a hypoplastic nose with slitlike nares, and sensorineural hearing loss that has material basis in heterozygous mutation in the PAX3 gene on chromosome 2q36.1.
Identifier: DOID:0111336
Synonyms: CDHS; Sommer-Young-Wee-Frye syndrome
Parent terms: is a autosomal dominant disease; is a sensorineural hearing loss; is a syndrome; is a Multiple Abnormalities; is a Craniofacial Abnormalities
